Organism: Homo sapiens
Source: miEAA, miRTarBase mature

microRNAs (23):
hsa-miR-486-3p, hsa-miR-6853-5p, hsa-miR-4257, hsa-miR-320a-3p, hsa-miR-7854-3p, hsa-miR-6743-5p, hsa-miR-4763-3p, hsa-miR-1910-3p, hsa-miR-4719, hsa-miR-4493, hsa-miR-103a-3p, hsa-miR-3184-5p, hsa-miR-605-3p, hsa-miR-6511a-5p, hsa-miR-3714, hsa-miR-3646, hsa-miR-2467-3p, hsa-miR-4688, hsa-miR-6126, hsa-miR-423-5p, hsa-miR-885-3p, hsa-miR-1207-5p, hsa-miR-6721-5p

microRNA set: C20orf27
